microRNA set: Agtrap
Species: Mus musculus
Database: miEAA, miRTarBase mature

microRNAs (28):
- mmu-miR-105
- mmu-miR-129-1-3p
- mmu-miR-129-2-3p
- mmu-miR-129-5p
- mmu-miR-155-5p
- mmu-miR-1896
- mmu-miR-210-3p
- mmu-miR-290a-3p
- mmu-miR-292a-3p
- mmu-miR-3064-3p
- mmu-miR-3064-5p
- mmu-miR-3085-3p
- mmu-miR-3110-5p
- mmu-miR-339-5p
- mmu-miR-466d-5p
- mmu-miR-466f
- mmu-miR-466h-5p
- mmu-miR-466i-5p
- mmu-miR-466j
- mmu-miR-466k
- mmu-miR-466m-5p
- mmu-miR-466n-5p
- mmu-miR-467a-5p
- mmu-miR-5098
- mmu-miR-5125
- mmu-miR-669m-5p
- mmu-miR-670-5p
- mmu-miR-696
